Organism: Homo sapiens
Source: MSigDB 2026.2.Hs, Human Phenotype Ontology

Members (196):
CPS1, PSPH, NDUFC2, DTYMK, NEUROG3, LMBRD1, ISCA2, MPO, MT-TL1, MT-ND1, PAH, ALDH4A1, LIG3, MT-ND4, LIPT2, NGLY1, MT-TK, IMPDH2, PRDX1, COX6B1, TMEM126B, SLC25A13, PDP1, ALDH5A1, MMADHC,
COX16, TYMP, AASS, DNM1L, UPB1, MT-ATP8, TARS2, CD320, SLC30A10, COX10, HS6ST2, CA5A, CBLIF, ALDH18A1, GAMT, SLC6A6, SKIC3, MPV17, THAP11, NFU1, PRODH, PDHA1, BCKDHA, MTR, TCN2,
HPD, PCK1, SLC19A1, MMACHC, PLAU, MCEE, APP, HAL, POLG, ATP5F1B, KARS1, ASPA, PCBD1, OTC, MRPL39, ARG1, TRMT10C, PDHX, NDUFS4, SPR, COQ9, SERAC1, CBS, MT-ND6, MAT1A,
LDB3, OAT, ATPAF2, TFAM, FAH, SLC35C1, VARS2, DBH, ATP5F1E, MICU1, FTCD, SLC25A15, PCK2, LIPT1, NADK2, MRM2, SLC7A7, COX5A, NDUFA13, GLDC, SARDH, MCCC2, MTHFR, SLC36A2, MCCC1,
SLC6A19, ADK, GGT1, ABCD4, BCKDHB, SCO1, TDO2, GPHN, ABAT, COX18, GCH1, MT-ND3, GLS, AMT, TALDO1, GLRX5, NFE2L2, IARS2, MRPL3, BCS1L, UROC1, PRODH2, MT-TV, MT-ND2, IBA57,
NFS1, MT-TW, PNPO, ATP5MK, BOLA3, HCFC1, FBP1, ASS1, DMGDH, GLUL, PPFIA3, RRM2B, PET117, MTHFD1, SUCLG1, MT-ATP6, PHGDH, CTH, MIPEP, FOCAD, TMEM70, TNFRSF11B, MT-ND5, COX8A, MTRR,
ATP5PO, MRPS2, PSAT1, NDUFB10, PCCA, BCKDK, NAGS, AHCY, UQCRC2, ATP5F1D, GNMT, SLC6A9, BCAT2, ASL, MMUT, USP53, PCCB, GLYCTK, MMAA, PTS, MTO1, IRF6, ATP5F1A, TAT, PPM1K,
ASNS, LYRM7, QDPR, PC, GCSH, LONP1, TEFM, MICOS13, DLD, FBXL4, SLC6A20, GATM, OPA1, NR4A2, MDH1, KYNU, MRPS14, GUCY2D, SLC6A18, MMAB, SLC25A4

Gene list: HP_ABNORMAL_CIRCULATING_ORGANIC_AMINO_COMPOUND_CONCENTRATION
Abnormal circulating organic amino compound concentration. Any deviation from the normal concentration of organic amino compound in the blood circulation. []
Exact source: HP:0033405
